Organism: Drosophila melanogaster
Source: FlyBase phenotype annotations (phenotypic class, or the anatomical structure affected)

Genes whose perturbation gives this phenotype (1):
- Orco (Odorant receptor co-receptor): Orco<unspecified> PMID:23055825

Phenotype: embryonic/larval olfactory receptor neuron
Any olfactory receptor neuron of the larva.
Identifier: FBbt:00007388
Synonyms: larval odorant receptor neuron; larval olfactory receptor neuron; larval olfactory sensory neuron; larval ORN; larval OSN
Parent terms: is a olfactory receptor neuron; is a embryonic/larval sensory neuron; is a larval PNS neuron
